Transcription factor: FOSL2 (FOS like 2, AP-1 transcription factor subunit)
Species: Homo sapiens
Database: ChEA3 tissue library, prostate
Content: genes co-expressed with the factor in samples of this tissue

Co-expressed genes (300):
ZFP36 CSRNP1 SOCS3 JUNB EGR1 NR4A3 TSC22D2 CRISPLD2 EGR3 FOSB BHLHE40 IRF1 AKNA PLEKHG2 ITGA5 SAMD4B BCL3 GADD45B TEP1 PER2 ADAMTS4 MIDEAS NR4A1 KLF2 IL4R
PLEKHM1P1 TNS1 GTPBP1 NDEL1 ZNF655 SYNE1 JUND STAT3 DUSP1 ZSWIM4 PALLD EMP1 FOS ZNF516 COL27A1 HIC1 ITPKC SLC12A4 MAML2 AOPEP URB1 FGFR1 MAFK RBPMS ARID5A
TEAD3 SMG6 RGS12 CYTH1 DLC1 SLC2A3 NR4A2 PML SNX33 ITPRIP DENND3 KLHL29 SRF KSR1 MIDN TRANK1 TCF7 PHLDB1 EPAS1 ZNF331 ATXN1 EGR2 CEBPD PLAGL1 ATXN7
RUNX1 SAMD4A VMP1 BTG2 CFLAR HDAC4 NFATC2 SIK3 THSD4 RP11-631M6.3 SVIL NFKBIZ RREB1 COL4A4 PLEKHO2 LENG8 KLC1 RHOB ATF3 AHNAK SPTBN1 NFATC1 PER1 STAT6 METTL21A
DMWD FNBP1 FBXO32 JUN PCSK7 EHBP1L1 BICRA EVA1C TACC2 BCL6 AUTS2 SYNPO2 SHROOM4 CACNA1C IRS1 TRAPPC12 MMP19 MEF2D ZFP36L2 A4GALT PPP1R12B SYTL4 CD93 SOCS2 CIITA
PIEZO2 PLEKHM1 DTX2 TRIM56 COL4A3 ZBTB4 LIF MCC SCHIP1 ADAMTS9 RNF213 NHSL2 AC009060.1 AKAP13 CCN1 PPP1R15A TRIB1 NUMBL CH507-42P11.8 RP11-192H23.4 RNF152 MYOCD USP36 CARINH SLC22A20P
KDM6B ERC1 ARID1B NLRC5 KANK1 BOC DTX2P1 TPCN2 PI4KAP2 LDLR GPRASP1 RASGEF1B MYO15B KIF13B FHL2 SMTN SORBS1 LARGE1 SLC27A1 BCL2 MRNIP SNED1 TIPARP SNRNP70 FAM131A
MYO9B ZNF274 ADAMTSL4 RP11-188C12.2 DENND2B TACC1 LRP1 FOXO1 RGPD5 KLF9 SYNPO LMNA SERPINB9 MECP2 STARD9 FKRP KLF4 CIC BBS5 C15orf40 SETBP1 CSRP1 SYMPK CHD2 KCTD10
TTLL3 TNRC18 FAT4 SPACA6 DNHD1 SPDYE16 ACACB CREBBP MACF1 DIP2C-AS1 ZFP36L1 C11orf96 COL18A1 SPEG C2CD3 PIGL SH3TC1 PTGIS CCDC9 TRIM38 FAM120B CCN2 MYO1F YBX3 DMD
ETS2 TP53INP2 AC017081.1 AC017081.3 WHRN KLF6 RBFOX2 KMT2D FLNA ETF1P2 MNT WDR27 TCF7L2 KMT2B PITPNC1 PHYKPL RUFY3 RIN3 SEMA4C SH3PXD2A SPATA31G1 VPS13D ACOT11 RBMS2 ZSCAN18
NPIPB4 STAG3 CRTC3 GAK CEP68 MTMR3 INSR RRBP1 EXD3 ALPK1 ARHGEF40 SLC8B1 MYLK SMG1P3 RBM33 POLR2J3 CRY2 RPL29P14 FBXW4P1 NUTM2G SATB1 ITGAX CHST12 CREB3L1 LRCH3
FRMD4B FLNC KANSL3 HELB FILIP1L CICP14 SMG1P7 TBC1D8 ABCA8 MLLT6 VPS37B ZZEF1 SIPA1L3 MEIS1 SPRY1 MYH11 PTPN14 NCKAP5L ENTPD4 PITPNM3 REV3L WTIP RORA FRMD4A EVC
